skeletal muscle satellite cell activation
Sus scrofa, Gene Ontology annotations

The change of a skeletal muscle satellite cell from a mitotically quiescent to a mitotically active state following exposure to some activating factor such as a cellular or soluble ligand. In adult muscle, satellite cells become activated to divide and differentiate in response to muscle damage.

Identifier: GO:0014719
Parent terms: is a cell activation
Aspect: biological process
Evidence codes: IEA electronic annotation

Genes annotated directly (2):
- MEGF10 (multiple EGF like domains 10): involved in, IEA
- EPHB1 (EPH receptor B1): involved in, IEA
